# impaired neuron differentiation

Organism: Mus musculus
Source: Mouse Genome Informatics, Mammalian Phenotype annotations of single-gene genotypes

decreased production of or inability to produce the mature cells of the nervous system that receive, conduct, and transmit impulses

Genes whose perturbation gives this phenotype (14):
- Brinp1 (bone morphogenic protein/retinoic acid inducible neural specific 1): Brinp1<tm1Imts>/Brinp1<tm1Imts> PMID:24528488
- Upf3b (UPF3 regulator of nonsense transcripts homolog B (yeast)): Upf3b<Gt(IST14619B5)Tigm>/Y PMID:28948974; Upf3b<Gt(IST14619B5)Tigm>/Upf3b<Gt(IST14619B5)Tigm> PMID:28948974
- Ascl1 (achaete-scute family bHLH transcription factor 1): Ascl1<tm1And>/Ascl1<tm1And> PMID:24179156
- Lemd2 (LEM domain containing 2): Lemd2<Gt(DD0639)Wtsi>/Lemd2<Gt(DD0639)Wtsi> PMID:25790465
- Bloc1s2 (biogenesis of lysosomal organelles complex-1, subunit 2): Bloc1s2<tm1Wli>/Bloc1s2<tm1Wli> PMID:27719760
- Phox2b (paired-like homeobox 2b): Phox2b<tm1.1Heno>/Phox2b<+> PMID:22922260; Phox2b<tm2.1Heno>/Phox2b<+> PMID:22922260
- Kdm2a (lysine (K)-specific demethylase 2A): Kdm2a<tm1d(KOMP)Mtok>/Kdm2a<tm1d(KOMP)Mtok> PMID:25463925
- Mir592 (microRNA 592): Mir592<em1Jzhan>/Mir592<em1Jzhan> PMID:35365601
- Ncald (neurocalcin delta): Ncald<tm1.1(KOMP)Vlcg>/Ncald<tm1.1(KOMP)Vlcg> PMID:30853885
- Usp22 (ubiquitin specific peptidase 22): Usp22<tm1a(KOMP)Wtsi>/Usp22<tm1a(KOMP)Wtsi> PMID:26431380
- Ebf2 (early B cell factor 2): Ebf2<tm2.1(Zfp423)Reed>/Ebf2<+> PMID:23035080
- Pycr2 (pyrroline-5-carboxylate reductase family, member 2): Pycr2<tm1.1Brre>/Pycr2<tm1.1Brre> PMID:32330411
- Zfp521 (zinc finger protein 521): Zfp521<tm1Nohk>/Zfp521<tm1Nohk> PMID:24676388
- Ptprt (protein tyrosine phosphatase receptor type T): Ptprt<m1Rgsc>/Ptprt<m1Rgsc> PMID:32938684; Ptprt<tm1Sata>/Ptprt<tm1Sata> PMID:32938684

Identifier: MP:0011827
Parent terms: is a abnormal neuron differentiation
